# virL

Organism: Caenorhabditis elegans
Source: WormBase anatomy annotations

Intestino-rectal valve

Genes expressed here (29):
- apl-1 (Amyloid-beta-like protein): WBPaper00037623
- cdf-1 (Cation diffusion facilitator family protein 1;Zinc transporter 1): WBPaper00005255
- cgt-1 (Ceramide glucosyltransferase 1): WBPaper00032934
- cgt-3 (Ceramide glucosyltransferase 3): WBPaper00032934
- dyn-1 (Dynamin): WBPaper00002892
- elt-3 (Transcription factor elt-3): WBPaper00003515; WBPaper00032062 | enriched, WBPaper00065841
- fkh-9 (Forkhead transcription factor fkh-9): WBPaper00005730
- fut-1 (Alpha-(1,3)-fucosyltransferase fut-1): WBPaper00029194 | enriched, WBPaper00065841
- hsp-43 (SHSP domain-containing protein): WBPaper00004245
- inx-11 (Innexin;Innexin-11): WBPaper00034741
- inx-17 (Innexin-17): WBPaper00034741
- inx-20 (Innexin): WBPaper00034741 | enriched, WBPaper00065841
- inx-6 (Innexin-6): WBPaper00034741
- ipla-1 (Intracellular phospholipase A1): WBPaper00031898
- klp-3 (Kinesin-like protein;Kinesin-like protein klp-3): uncertain, WBPaper00002848
- lec-8 (putative galaptin lec-8): WBPaper00034766 | enriched, WBPaper00065841
- mrp-1 (ABC-type glutathione-S-conjugate transporter): WBPaper00002619; WBPaper00026626
- nhr-153 (Nuclear hormone receptor family member nhr-153): WBPaper00036257
- nhr-154 (Nuclear hormone receptor family member nhr-154): WBPaper00036257
- nhr-207 (Nuclear receptor): WBPaper00029055; WBPaper00036257
- nhr-208 (Nuclear Hormone Receptor family): WBPaper00036257
- nhr-67 (Nuclear hormone receptor family member nhr-67): WBPaper00035106
- nhx-8 (Sodium/hydrogen exchanger): WBPaper00005421
- num-1 (Numb-related protein 1;PID domain-containing protein): WBPaper00004638
- pdf-1 (Pigment dispersing factor homolog pdf-1): WBPaper00035124
- pdf-2 (Pigment dispersing factor homolog pdf-2): WBPaper00035124
- pha-4 (Defective pharyngeal development protein 4): WBPaper00003134; WBPaper00031983
- tlp-1 (Zinc finger protein tlp-1): WBPaper00029055
- wrt-5 (Warthog protein 5): WBPaper00003717

Genes expressed here: WBPaper00005281 (9):
R09A8.5, pcs-1, ipla-7, R12C12.6, F55G1.6, C14A4.12, tmem-184, H10E21.1, nud-2

Genes expressed here: enriched, WBPaper00065841 (196):
K10G4.3, Y39B6A.1, C39H7.4, C34H4.1, F55B12.2, R02D5.3, Y38H6C.9, tag-329, faah-1, C50B8.6, C49A9.9, C14A4.7, H10D12.2, C07E3.3, K11H12.4, C18D4.12, fbxa-219, C08F11.13, F53A9.7, H20E11.1, srp-8, txt-9, kola-1, K04G11.3, C06B8.7,
abt-4, nspb-5, fbxa-29, gpa-17, Y38H6C.24, igeg-2, btb-16, ifc-2, cdr-2, dhs-3, asp-4, grl-12, mab-3, C49A9.5, F13B6.3, R09A1.3, Y71G12B.2, gtnt-10, fbxa-89, F53A9.8, gst-6, nspb-1, gst-22, F07G6.10, K08D8.4,
T04F3.4, pgp-9, dhs-20, fbxa-88, nex-3, M02H5.8, Y82E9BL.18, asp-8, hic-1, tsp-1, nspg-14, lec-9, C54F6.20, pcp-4, F19B10.14, F28A12.10, cld-9, clc-19, zip-10, F14B8.6, Y113G7B.14, F53A9.6, fbxa-157, F14B6.6, C04C3.9,
sgk-1, aex-5, Y17G7B.8, C06B8.2, C16B8.3, Y46D2A.2, F08G2.5, clc-1, fbxa-80, C25F9.11, ugt-24, F13B6.2, ifa-4, T07D3.4, lec-11, odd-2, F35E12.9, F22E5.1, fbxa-14, nob-1, F59A3.13, clc-14, Y37H2A.14, Y75B12B.3, cpr-3,
cyp-25A2, T28F3.8, paic-1, W04B5.3, C33H5.13, C49A9.4, irg-1, itx-1, C18E9.9, W02A2.9, clec-74, F41H10.5, F09C8.1, clc-20, C11D2.3, viro-2, C18E9.5, tsp-2, ZC239.4, F35E12.6, W03D8.2, fbxa-156, C07A4.3, F14B8.5, C04C11.1,
C18A3.10, Y110A7A.21, K08D8.12, F54D1.6, Y54G2A.52, exc-14, B0205.14, ttr-23, tba-7, F56C3.8, C49G7.7, otpl-3, fbxa-85, Y119D3B.21, R07B7.6, T23F4.2, fbxa-33, F14D2.19, C32F10.4, fbxa-87, B0205.13, F07C3.9, F53B2.8, lec-10, Y9C9A.8,
rcs-1, F39E9.1, gst-13, C15H11.16, zip-12, C46H11.2, nspb-2, acd-4, Y69A2AL.2, C08E8.4, Y69H2.9, K08D8.6, tag-244, T19D12.2, nhr-210, F22H10.3, C49A9.6, gcp-2.2, C34F6.11, F55C12.19, C50B8.5, nspg-13, T25D10.1, Y38H6A.4, fbxa-91,
snb-2, fbxa-59, F46B3.14, F14H3.15, Y41D4B.18, clec-233, T10B10.8, plc-2, tag-343, Y46D2A.1, fbxa-31, fbxa-105, nhr-115, pqm-1, F10C2.3, F46G10.1, M01A8.1, fip-3, linc-40, fbxa-60, ZK795.6

Identifier: WBbt:0004511
Parent terms: is a rectal valve cell
